Transcription factor: CREBL2 (cAMP responsive element binding protein like 2)
Species: Homo sapiens
Database: ChEA3 tissue library, hematopoietic
Content: genes co-expressed with the factor in samples of this tissue

Co-expressed genes (300):
CXorf49, CXorf49B, C6orf120, KRT18P5, FAM220A, HCG4P11, RP11-253M7.3, RP11-781M16.1, NDUFA5P4, RP11-131K17.1, RP1-13D10.3, FOXA3, PPP1R26P1, RP11-386D6.3, RP5-1049N15.2, TEDC2, MAT1A, SPEF1, USP9YP20, JAZF1, CTD-2013N17.1, NCEH1, AC005351.1, SLC6A9, CTSB,
RP11-159H10.4, PSAP, DRC2, HOXA10-HOXA9, NR1H2, TBCE, GNB2, PLXNB3, RP11-1148O4.1, TRAPPC14, SLC35D2, TNFSF12-TNFSF13, PIP4P1, EPB41, PLEK2, MORF4L1P5, RHCE, SLC36A1, OR4K12P, ATG3, XKRYP3, FGL2, TRAK2, SMAD4, AC079325.5,
OR52X1P, TNS1, RP11-96J19.1, EIF2AK1, CHST2, CDC42P1, PHOSPHO1, TMEM250, AC011816.1, LRP10, ATOSB, SSR1P2, B3GALT4, MEP1AP4, KAT2B, TAX1BP3, GTF2IP9, KLHL11, MAGI3, RP11-274J2.1, MTCO1P3, CCDC71L, LGALS3, OR13F1, SHISA4,
ADPRH, HMOX1, EPB42, DMTN, SPRED2, KLHDC8A, KRT18P65, FAM220CP, RP11-216P16.6, TMEM63B, YPEL4, RP11-468E2.6, RAB3IL1, TRPC5OS, ALAS2, AMDHD2, TMEM140, VDR, NF1P9, MICAL2, EHBP1L1, ZNF680P1, RP5-1100E15.4, TMBIM1, RP11-113C12.4,
ZNF398, CALU, DMRTA1, STRADB, COQ2, NFIX, CSTB, CNNM3, IFTAP, SRXN1, SH3BP5L, HBD, RXRA, RP11-178L8.4, WDR81, FAM220BP, TRIM10, SEC62, BSG, BCL2L1, PLAGL2, TENT5C, DNAJB2, FTH1, SLC2A1,
UHMK1, NPM1P49, SF3B1, CTSS, TICAM2, PNPLA6, RP11-359P18.7, RP1-37M3.8, RP11-534P19.1, DCAF12, RP11-314A15.2, FECH, CTD-2085J24.5, AC007192.4, FOXO4, TPP1, HNRNPA1P18, FBXO5, KRT18P34, RP5-964H19.2, PPP2R5B, ABCB10, MS4A7, ABITRAM, STK11,
CORO1B, VAPB, VN1R42P, MOB2, RP11-482L11.1, TRIM58, UBAP1, KLF1, XPO7, GYPC, AHSP, EDC3, TYW2, IFIT1B, WBP1LP2, FKBP8, TMCC2, HDGF, GMPR, SELENBP1, APOBEC3B, FAM110A, NEK2P4, GYPA, ARHGEF10L,
PEA15, ELOVL1, GUK1, TCP11L2, SLC22A23, CTSZ, RP11-645C24.4, TRIM39, TBCEL, NATD1, DUSP6, GLRX5, CTDSP2, AC079776.4, RAB10, INO80B-WBP1, SLC30A1, STAT6, SLC1A5, PCBP1, OSBPL8, RP11-730A19.9, PI4K2A, SLC25A37, CNPPD1,
UBE2H, ZBTB7B, ANXA5, CLPTM1, RAP1GAP, TRIM3, SLC4A1, HDLBP, HMBS, FKBP15, MGAT1, RIIAD1, ZMAT2, FDXR, CCDC92, ZNF653, BORCS6, TSPAN5, UNC93B1, CPTP, HEMGN, SEC61A1, AL049829.1, SLC9A1, TEF,
CA7, SEPTIN10P1, TRBV20OR9-2, FCGR3A, WNK1, CPVL, MYOF, CSF1R, WDFY2, RP13-104F24.3, CSF2, TBC1D22B, TRRAP, MIMS2, EPOR, MXI1, SLC6A8, C11orf42, SERPINA1, ABCG2, MS4A14, CPEB4, LYNX1, LBH, TMEM129,
NFE2L1, GPBAR1, USP12, VKORC1, XPOT, UBXN6, ARMC1, SEPTIN10, CD68, FGR, LILRA1, AKIRIN1P1, ZER1, EFCAB14, SLC14A1, RPSAP64, CYBB, CNTNAP3P1, ARAP1, CPOX, UBE2D1, TMOD1, CHTF8, OAZ1, COTL1,
OSBP2, ANXA2, CHCHD3P3, ISY1-RAB43, RANBP10, BPGM, S100A11, RP11-158M2.6, PPP1R9B, MEI4, CDC34, FOXO3, KDELR2, GNAI2, NCS1, NCF2, SEL1L, LPIN2, FCGR2C, ISCU, MFN2, ZC3H7A, VCF1, AC079325.6, RER1
